GO term: regulation of nucleotide-excision repair
Species: Caenorhabditis elegans
Database: Gene Ontology annotations
Description: Any process that modulates the frequency, rate or extent of nucleotide-excision repair.
Identifier: GO:2000819
Synonyms: regulation of NER; regulation of pyrimidine-dimer repair, DNA damage excision
Parent terms: is a regulation of DNA repair
Regulates: regulates nucleotide-excision repair
Aspect: biological process
Evidence codes: NAS non-traceable author statement

Genes annotated directly (13):
- dpff-1 (Zinc finger protein dpff-1): involved in, NAS PMID:24421384
- ham-3 (SWI/SNF chromatin-remodeling accessory subunit 1): involved in, NAS PMID:23457234; NAS PMID:24421384
- let-526 (ARID domain-containing protein): involved in, NAS PMID:23457234
- pbrm-1 (Bromo domain-containing protein;HMG box domain-containing protein): involved in, NAS PMID:24421384
- phf-10 (PHD finger protein 10;PHD-type domain-containing protein): involved in, NAS PMID:23457234; NAS PMID:24421384
- snfc-5 (SWI/SNF Subunit INI1 DNA binding domain-containing protein): involved in, NAS PMID:23457234; NAS PMID:24421384
- swsn-1 (SANT domain-containing protein;SWI/SNF complex subunit SMARCC2;SWIRM-assoc_1 domain-containing protein): involved in, NAS PMID:23457234; NAS PMID:24421384
- swsn-2.2 (SWI/SNF chromatin-remodeling accessory subunit 2): involved in, NAS PMID:23457234; NAS PMID:24421384
- swsn-3 (HMG box domain-containing protein): involved in, NAS PMID:23457234; NAS PMID:24421384
- swsn-4 (SWI/SNF chromatin remodeling complex core catalytic subunit swsn-4): involved in, NAS PMID:23457234; NAS PMID:24421384
- swsn-6 (Actin-related protein 4): involved in, NAS PMID:23457234; NAS PMID:24421384
- swsn-7 (ARID domain-containing protein;SWI/SNF chromatin remodeling complex subunit swsn-7): involved in, NAS PMID:24421384
- swsn-9 (Bromo domain-containing protein): involved in, NAS PMID:23457234; NAS PMID:24421384

Complexes and other annotated entities (2):
- BAF chromatin remodeling complex: involved in, NAS PMID:23457234
- PBAF chromatin remodeling complex: involved in, NAS PMID:24421384
